Organism: Bos taurus
Source: Gene Ontology annotations
Aspect: biological process
Evidence codes: IEA electronic annotation; ISS sequence or structural similarity

Genes annotated directly (2):
- F2R (coagulation factor II thrombin receptor): involved in, ISS; IEA
- HIF1A (hypoxia inducible factor 1 subunit alpha): involved in, IEA

GO term: connective tissue replacement involved in inflammatory response wound healing
The series of events leading to growth of connective tissue when loss of tissues that are incapable of regeneration occurs, or when fibrinous exudate cannot be adequately cleared, as part of an inflammatory response.
Identifier: GO:0002248
Parent terms: is a connective tissue replacement; part of wound healing involved in inflammatory response
